# PD180753

Organism: Homo sapiens
Source: Probes & Drugs

Targets (11):
- CHRNA10 (cholinergic receptor nicotinic alpha 10 subunit): biochemical pActivity 9.85
- CHRNA2 (cholinergic receptor nicotinic alpha 2 subunit): biochemical pActivity 9.85
- CHRNA3 (cholinergic receptor nicotinic alpha 3 subunit): biochemical pActivity 9.85
- CHRNA4 (cholinergic receptor nicotinic alpha 4 subunit): biochemical pActivity 9.85
- CHRNA5 (cholinergic receptor nicotinic alpha 5 subunit): biochemical pActivity 9.85
- CHRNA6 (cholinergic receptor nicotinic alpha 6 subunit): biochemical pActivity 9.85
- CHRNA7 (cholinergic receptor nicotinic alpha 7 subunit): biochemical pActivity 9.85
- CHRNA9 (cholinergic receptor nicotinic alpha 9 subunit): biochemical pActivity 9.85
- CHRNB2 (cholinergic receptor nicotinic beta 2 subunit): biochemical pActivity 9.85
- CHRNB3 (cholinergic receptor nicotinic beta 3 subunit): biochemical pActivity 9.85
- CHRNB4 (cholinergic receptor nicotinic beta 4 subunit): biochemical pActivity 9.85
